# Osteocyte, Undefined

Organism: Homo sapiens
Source: CellMarker 2.0
Tissue: Undefined
Condition: normal

Marker genes (6):
- COL1A: review (PMID 34026448)
- RUNX2 (RUNX family transcription factor 2): review (PMID 34026448)
- BMP2 (bone morphogenetic protein 2): review (PMID 34026448)
- Sclerostin: experiment (PMID 30792848)
- FGF23 (fibroblast growth factor 23): experiment (PMID 30792848)
- SP7 (Sp7 transcription factor): review (PMID 34026448)

Cell Ontology: CL:0000137
Papers: Comparison of osteogenic differentiation capacity in mesenchymal stem cells derived from human amniotic membrane (AM), umbilical cord (UC), chorionic membrane (CM), and decidua (DC). Cell & bioscience 2019 (PMID 30792848) | The Dynamic Counterbalance of RAC1-YAP/OB-Cadherin Coordinates Tissue Spreading with Stem Cell Fate Patterning. Advanced science (Weinheim, Baden-Wurttemberg, Germany) 2021 (PMID 34026448)
